Brain - Nucleus Accumbens (Basal Ganglia) Male 70-79
Homo sapiens, Enrichr library GTEx Tissues V8 2023

Set type: genes expressed above or below average in a tissue or tissue sample
Resource: https://gtexportal.org/home/

Up-regulated or higher (100):
- AKAP5 (A-kinase anchoring protein 5)
- ANKRD34B (ankyrin repeat domain 34B)
- ARPP21 (cAMP regulated phosphoprotein 21)
- C1QTNF4 (C1q and TNF related 4)
- C4orf50 (chromosome 4 open reading frame 50)
- C6orf141 (chromosome 6 open reading frame 141)
- CACNA1E (calcium voltage-gated channel subunit alpha1 E)
- CACNG4 (calcium voltage-gated channel auxiliary subunit gamma 4)
- CAMK1G (calcium/calmodulin dependent protein kinase IG)
- CAMKV (CaM kinase like vesicle associated)
- CELF5 (CUGBP Elav-like family member 5)
- CNMD (chondromodulin)
- COCH (cochlin)
- CPNE5 (copine 5)
- CRYGA (crystallin gamma A)
- CRYM (crystallin mu)
- CTXN1 (cortexin 1)
- CYP46A1 (cytochrome P450 family 46 subfamily A member 1)
- DACT2 (dishevelled binding antagonist of beta catenin 2)
- DLL3 (delta like canonical Notch ligand 3)
- DLX6 (distal-less homeobox 6)
- DRD1 (dopamine receptor D1)
- DTNBP1 (dystrobrevin binding protein 1)
- GABRA5 (gamma-aminobutyric acid type A receptor subunit alpha5)
- GAD2 (glutamate decarboxylase 2)
- GNAL (G protein subunit alpha L)
- GNG7 (G protein subunit gamma 7)
- GPR6 (G protein-coupled receptor 6)
- HRH3 (histamine receptor H3)
- HSPBP1 (HSPA (Hsp70) binding protein 1)
- HTR1D (5-hydroxytryptamine receptor 1D)
- HTR2C (5-hydroxytryptamine receptor 2C)
- HTR6 (5-hydroxytryptamine receptor 6)
- ICAM5 (intercellular adhesion molecule 5)
- IDNK (IDNK gluconokinase)
- IMPG1 (interphotoreceptor matrix proteoglycan 1)
- JAKMIP1 (janus kinase and microtubule interacting protein 1)
- KCNA4 (potassium voltage-gated channel subfamily A member 4)
- KCNH4 (potassium voltage-gated channel subfamily H member 4)
- KCNIP1 (potassium voltage-gated channel interacting protein 1)
- KCNK4 (potassium two pore domain channel subfamily K member 4)
- KCTD4 (potassium channel tetramerization domain containing 4)
- KIRREL3 (kirre like nephrin family adhesion molecule 3)
- KISS1R (KISS1 receptor)
- KLF16 (KLF transcription factor 16)
- KLHL35 (kelch like family member 35)
- LAMP5 (lysosome associated membrane protein 5)
- LMTK3 (lemur tail kinase 3)
- LRRC7 (leucine rich repeat containing 7)
- LRRTM1 (leucine rich repeat transmembrane neuronal 1)
- LYPD1 (LY6/PLAUR domain containing 1)
- MMP17 (matrix metallopeptidase 17)
- MT3 (metallothionein 3)
- NAT16 (N-acetyltransferase 16 (putative))
- NCDN (neurochondrin)
- NECAB2 (N-terminal EF-hand calcium binding protein 2)
- NKAIN4 (sodium/potassium transporting ATPase interacting 4)
- NTSR2 (neurotensin receptor 2)
- OPRK1 (opioid receptor kappa 1)
- OTOF (otoferlin)
- PCDH11X (protocadherin 11 X-linked)
- PCP4 (Purkinje cell protein 4)
- PDE1B (phosphodiesterase 1B)
- PDYN (prodynorphin)
- PENK (proenkephalin)
- PIANP (PILR alpha associated neural protein)
- PLPPR1 (phospholipid phosphatase related 1)
- PLPPR3 (phospholipid phosphatase related 3)
- PNMA5 (PNMA family member 5)
- POU3F4 (POU class 3 homeobox 4)
- PPP1R1B (protein phosphatase 1 regulatory inhibitor subunit 1B)
- PRKCG (protein kinase C gamma)
- PRMT8 (protein arginine methyltransferase 8)
- PRR7 (proline rich 7, synaptic)
- PSD (pleckstrin and Sec7 domain containing)
- PTPN5 (protein tyrosine phosphatase non-receptor type 5)
- RAB40B (RAB40B, member RAS oncogene family)
- RAP1GAP (RAP1 GTPase activating protein)
- RESP18 (regulated endocrine specific protein 18)
- RGS20 (regulator of G protein signaling 20)
- RPRML (reprimo like)
- RTP5 (receptor transporter protein 5 (putative))
- SH2D5 (SH2 domain containing 5)
- SHISA7 (shisa family member 7)
- SIX3 (SIX homeobox 3)
- SLC32A1 (solute carrier family 32 member 1)
- SLC9A7 (solute carrier family 9 member A7)
- SNX32 (sorting nexin 32)
- SOWAHA (sosondowah ankyrin repeat domain family member A)
- SOX11 (SRY-box transcription factor 11)
- SPEF1 (sperm flagellar and cilia associated 1)
- SYNDIG1L (synapse differentiation inducing 1 like)
- SYNPR (synaptoporin)
- THRA (thyroid hormone receptor alpha)
- TMEM158 (transmembrane protein 158)
- UCN (urocortin)
- VAX1 (ventral anterior homeobox 1)
- WNT1 (Wnt family member 1)
- WNT10B (Wnt family member 10B)
- YJEFN3 (YjeF N-terminal domain containing 3)
